Organism: Homo sapiens
Source: CellMarker 2.0
Tissue: Peripheral blood
Condition: normal

Marker genes (1):
- CD200R1 (CD200 receptor 1): reported as CD200R; review (PMID 33272899)

Cell type: Innate lymphoid cell, Peripheral blood
Cell Ontology: CL:0001065
Papers: Multidimensional molecular controls defining NK/ILC6 identity in cancers. Seminars in immunology 2020 (PMID 33272899)
